Gene set: PMC4172779-13048 2014 87 MOESM1 ESM.pdf-100-SLC2A4RG SLC2A4RG
Species: Homo sapiens
Database: Enrichr library Rummagene transcription factors
Study: PMC4172779
Set type: gene sets mined from supplementary tables of open-access papers
Resource: https://rummagene.com/

Genes (42):
AGPAT3 ANKS1B BARHL1 BBX BUB1B-PAK6 CA10 CCDC177 CEACAM19 DHX33 DUS3L EMC7 FMN2 GRIPAP1 IFT46 KCMF1 MCCC1 MEPE MFF MRPS22 NCLN NIT2 NMUR2 PAK6 PARP6 PNO1
POGLUT1 PRDM11 PSMG2 RAD18 SAXO6 SDR39U1 SEMA3G SHD SLAMF8 SPPL2B STARD7 TM9SF3 TMEM167B UBQLN4 UGGT1 WDR93 ZC3HAV1
